Organism: Homo sapiens
Source: Human Phenotype Ontology gene annotations

Genes with this phenotype in their diseases (22):
- LRP6 (LDL receptor related protein 6): coronary artery disease, autosomal dominant 2 (OMIM:610947)
- SLC2A2 (solute carrier family 2 member 2): Fanconi-Bickel syndrome (ORPHA:2088, very frequent)
- NR3C1 (nuclear receptor subfamily 3 group C member 1): Cushing disease (ORPHA:96253, frequent)
- BRAF (B-Raf proto-oncogene, serine/threonine kinase): Cushing disease (ORPHA:96253, frequent)
- IFT172 (intraflagellar transport 172): short-rib thoracic dysplasia 10 with or without polydactyly (OMIM:615630, very rare)
- WFS1 (wolframin ER transmembrane glycoprotein): Wolfram-like syndrome (OMIM:614296, 2/3)
- POLG2 (DNA polymerase gamma 2, accessory subunit): progressive external ophthalmoplegia with mitochondrial DNA deletions, autosomal dominant 4 (OMIM:610131, 1/1)
- ATRX (ATRX chromatin remodeler): Cushing disease (ORPHA:96253, frequent)
- CAV1 (caveolin 1): partial lipodystrophy, congenital cataracts, and neurodegeneration syndrome (OMIM:606721)
- AIP (AHR interacting HSP90 co-chaperone): ACTH-secreting pituitary adenoma (OMIM:219090)
- USP8 (ubiquitin specific peptidase 8): Cushing disease (ORPHA:96253, frequent); ACTH-secreting pituitary adenoma (OMIM:219090)
- MAFA (MAF bZIP transcription factor A): Islet Cell Adenomatosis (OMIM:147630, 2/24)
- USP48 (ubiquitin specific peptidase 48): Cushing disease (ORPHA:96253, frequent)
- ESR1 (estrogen receptor 1): estrogen resistance syndrome (OMIM:615363)
- NSMCE2 (NSE2 SUMO ligase component of SMC5/6 complex): Seckel syndrome 10 (OMIM:617253)
- INSR (insulin receptor): Rabson-Mendenhall syndrome (ORPHA:769, occasional); insulin-resistance syndrome type A (OMIM:610549, 2/2)
- PSMB8 (proteasome 20S subunit beta 8): proteasome-associated autoinflammatory syndrome 1 (OMIM:256040)
- HNF1B (HNF1 homeobox B): renal cysts and diabetes syndrome (OMIM:137920)
- TP53 (tumor protein p53): Cushing disease (ORPHA:96253, frequent)
- LMNA (lamin A/C): mandibuloacral dysplasia with type A lipodystrophy (OMIM:248370, 9/9)
- CDH23 (cadherin related 23): Cushing disease (ORPHA:96253, frequent)
- SLC40A1 (solute carrier family 40 member 1): hemochromatosis type 4 (OMIM:606069)

Further genes annotated to more specific terms (15):
KCNJ11, APPL1, PDX1, INS, HNF1A, HNF4A, BLK, SLC5A1, ABCC8, CEL, NEUROD1, PAX4, GCK, SLC5A2, KLF11

Phenotype: Impaired glucose tolerance
An abnormal resistance to glucose, i.e., a reduction in the ability to maintain glucose levels in the blood stream within normal limits following oral or intravenous administration of glucose.
Identifier: HP:0040270
Synonyms: Decreased glucose tolerance; Glucose tolerance decreased
Parent terms: is a Glucose intolerance
Child terms with annotated genes: Abnormal oral glucose tolerance (15)
